harsh body touch resistant
Caenorhabditis elegans, WormBase phenotype annotations

Animals do not respond to prodding with a fine platinum wire or similar tool compared to controls.

Identifier: WBPhenotype:0000397
Parent terms: is a touch resistant

Genes whose perturbation gives this phenotype (9):
- egl-30 (Guanine nucleotide-binding protein subunit alpha): (allele) WBPaper00032087
- F46A8.5 (Galectin): (allele) WBPaper00061756
- flp-14 (KHEYLRF-amide 4): (allele) WBPaper00062091
- frpr-19 (G-protein coupled receptors family 1 profile domain-containing protein): (allele) WBPaper00062091
- glr-1 (Glutamate receptor 1): (allele) WB:WBVar00090490
- mec-3 (Mechanosensory protein 3): (allele) WBPaper00040149
- rpm-1 (E3 ubiquitin-protein ligase rpm-1): (allele) WBPaper00048707
- tab-1 (Homeobox domain-containing protein): (allele) WB:WBVar00266630
- unc-31 (Calcium-dependent secretion activator): (allele) WBPaper00032087
